positive regulation of type B pancreatic cell development
Rattus norvegicus, Gene Ontology annotations

Any process that activates or increases the frequency, rate or extent of pancreatic B cell development.

Identifier: GO:2000078
Synonyms: positive regulation of pancreatic B cell development; positive regulation of pancreatic beta cell development
Parent terms: is a positive regulation of cell development; is a positive regulation of epithelial cell differentiation; is a positive regulation of multicellular organismal process; is a regulation of type B pancreatic cell development
Regulates: positively regulates type B pancreatic cell development
Aspect: biological process
Evidence codes: IEA electronic annotation; ISO sequence orthology; ISS sequence or structural similarity

Genes annotated directly (2):
- Bad (BCL2-associated agonist of cell death): involved in, ISS; ISO
- Rfx3 (regulatory factor X3): involved in, IEA; ISO
